Dyskeratosis congenita autosomal dominant
Homo sapiens, Enrichr library Rare Diseases GeneRIF ARCHS4 Predictions

Set type: genes associated with a disease
Resource: https://www.ncbi.nlm.nih.gov/gene/about-generif

Genes (200):
ABRACL ABT1 ADSL AIMP2 ANAPC11 APRT ATP5MC1 ATP5MF ATP5MG ATP5MK ATP5PF ATP5PO BANF1 BCCIP BRIX1 BTF3 C11orf98 C14orf119 C19orf53 CCNB1 CCT6A CDC123 CDC26 CDC6 CENPN
CHCHD1 CIAO2A CKS1B CKS2 CNIH4 COA4 COA6 COPS6 COX17 COX6A1 COX6B1 DAD1 DCTPP1 DDX39A DNAJC8 EEF1E1 EIF3I ELOB EMG1 ERVMER34-1 EXOSC8 FEN1 GEMIN7 GGCT GINS2
GMNN GNL3 GPATCH4 GRPEL1 GTF3C6 H2AZ1 HNRNPF HSPE1 ILF2 LARP7 LSM3 LSM5 LSM6 LYAR MAD2L1 MICOS10 MMACHC MND1 MRPL11 MRPL13 MRPL14 MRPL17 MRPL20 MRPL21 MRPL27
MRPL36 MRPL51 MRPS15 MRPS18C MRPS7 MRTO4 MT-CO2 NCAPH NDUFA13 NDUFA8 NDUFAF2 NDUFB4 NDUFC2-KCTD14 NDUFS5 NDUFV2 NHP2 NIP7 NME1 NME2 NOP16 NOP58 NPM1 NUDT1 NUDT5 PA2G4
PAICS PAK1IP1 PARK7 PCNA PDCD5 PFDN2 PHB1 POLR2F POLR2H POLR2I POLR2L POLR3G POMP POU5F1B PPIA PRDX1 PSMA2 PSMA3 PSMA4 PSMA5 PSMA6 PSMA7 PSMB1 PSMB2 PSMB3
PSMB5 PSMB6 PSMB7 PSMD7 PTMA PTRH2 PUM3 RAN RANBP1 RBX1 RCC1 RFC3 RP11-486M3.3 RPF2 RPL22L1 RPL23A RPL26L1 RPL35 RPL36 RPL36AL RPL39L RPS14 RPS26 RPS3 RSL1D1
RTRAF SARNP SDHD SEM1 SERF2 SF3A3 SF3B6 SLIRP SNRNP25 SNRNP40 SNRPA1 SNRPB SNRPB2 SNRPC SNRPD1 SNRPD2 SNRPD3 SNRPE SNRPF SNRPG SNU13 SS18L2 SSB SSBP1 STOML2
STRA13 TIMCC TIMM10 TIMM13 TIMM8A TIMM8B TMA16 TMA7 TMEM14B TMEM258 TOMM22 TOMM5 TOMM6 TPRKB TRMT112 TTC1 TXN TXNDC17 UBE2L3 UBE2T UQCC2 UQCC5 UQCR10 UQCRH VRK1
